citrate metabolic process
Caenorhabditis elegans, Gene Ontology annotations

The chemical reactions and pathways involving citrate, 2-hydroxy-1,2,3-propanetricarboxylate. Citrate is widely distributed in nature and is an important intermediate in the TCA cycle and the glyoxylate cycle.

Identifier: GO:0006101
Synonyms: citrate metabolism
Parent terms: is a tricarboxylic acid metabolic process
Aspect: biological process
Evidence codes: IBA biological aspect of ancestor; IEA electronic annotation

Genes annotated directly (4):
- acly-1 (putative ATP-citrate synthase): involved in, IEA
- acly-2 (ATP-citrate synthase): involved in, IEA
- C01G10.7 (Citramalyl-CoA lyase, mitochondrial): involved in, IBA
- cts-1 (putative citrate synthase, mitochondrial): involved in, IEA
